GO term: internal N(7)-methylguanine-containing RNA reader activity
Species: Canis lupus familiaris
Database: Gene Ontology annotations
Description: A protein adaptor that recognizes and binds an RNA molecule modified by N(7)-methylguanine (m7G), a modification present at internal sites of mRNAs and some non-coding RNAs.
Identifier: GO:0160089
Parent terms: is a protein-RNA adaptor activity
Aspect: molecular function
Evidence codes: IEA electronic annotation

Genes annotated directly (1):
- QKI (QKI, KH domain containing RNA binding): enables, IEA
